Organism: Homo sapiens
Source: Harmonizome dataset COSMIC Cell Line Gene Mutation Profiles
Set type: cell line
Association: gene-cell line associations by mutation of gene in cell line
Measurement: gene mutation by data aggregation

Genes (733):
ABCA12, ABCA8, ABCC10, ABCC11, ABCC8, ABR, ABRAXAS2, ACAN, ACD, ACER2, ACOX2, ACSL1, ACTL6B, ADAD2, ADAMTS12, ADAMTS14, ADAMTS20, ADARB1, ADCY9, ADGB, ADGRB2, ADGRB3, ADGRE2, ADGRF3, ADGRV1,
ADNP, ADORA3, AFF3, AGBL5, AGFG1, AGRN, AHNAK2, AKR1C4, AKR1D1, AKR7A2, ALAS1, ALPL, ANAPC1, ANAPC2, ANGPTL5, ANGPTL6, ANK2, ANKEF1, ANKRD16, ANKRD34B, ANKRD44, ANKRD62, ANXA11, AP2A1, APBB1,
APC, APOB, APOBEC3C, AQP4, ARAP2, ARFGAP1, ARFGEF2, ARHGAP17, ARHGAP28, ARHGAP8, ARHGAP9, ARHGEF4, ARSA, ARSD, ASGR2, ASPRV1, ATF7, ATG7, ATP13A2, ATP2C1, ATP4A, ATP6V1E1, ATP7B, ATP9A, ATP9B,
AVPR1B, B3GAT3, B9D2, BAZ1A, BCAS1, BCO2, BLTP1, BMP7, BPIFA1, BRD1, BSPRY, BTN2A1, BTRC, BUD23, C8G, CA5B, CABP2, CACNA1B, CACNA1F, CACNA1H, CACNA2D1, CAMSAP3, CAPN12, CAPNS2, CAPZB,
CCDC141, CCDC146, CCDC157, CCDC169, CCDC62, CCDC66, CCDC74A, CCDC8, CCNB3, CD101, CD276, CDCP1, CDH22, CDH23, CDH9, CDHR1, CDHR5, CDKN2A, CELF6, CELSR3, CEP97, CFAP144, CFAP251, CFAP43, CFAP44,
CFAP46, CFAP65, CHAF1B, CHD1L, CHI3L1, CHML, CHMP1A, CHRD, CHRNB4, CIBAR2, CKAP4, CLCNKA, CLDN15, CLSTN2, CLTCL1, CNGB1, CNGB3, CNTNAP1, CNTNAP2, COG5, COL21A1, COL22A1, COL4A2, COL5A1, COL5A3,
COPS4, CPS1, CRACD, CRISPLD1, CROT, CSMD2, CSRNP2, CTAGE1, CUBN, CXCL1, CXCR4, CYFIP1, CYLD, CYP3A4, D2HGDH, DAB1, DALRD3, DAPP1, DBNDD2, DCAF1, DDX12P, DDX20, DDX60, DENND4B, DENND4C,
DERA, DGKH, DHCR24, DHX38, DMBT1, DMD, DNAH1, DNAH5, DNAH6, DNAH8, DNAJC13, DPAGT1, DPP4, DPY19L3, DRC7, DSC1, DST, DUOX2, DUSP12, DUSP15, DUSP5, DVL1, DYSF, ECI2, EIF2S2,
EIF3G, ELAPOR2, ENPP4, EP400, EPRS1, ERN1, EYS, F2, FAM131A, FAM135A, FAM186B, FAM47B, FAM50B, FARP1, FAT1, FAT2, FAT3, FAT4, FBN2, FBXL15, FBXO38, FBXO42, FCGR1A, FCRL3, FCRL4,
FCSK, FEZ1, FKBP7, FLG, FLNB, FLRT2, FMO4, FNDC3B, FPR3, FREM3, FSD1, FZD7, GABRA5, GADD45G, GALNT8, GAREM1, GDPD3, GEMIN4, GEMIN5, GFER, GLRB, GLRX2, GNAS, GP2, GPC6,
GPR45, GPR88, GPRIN1, GRID2, GRIK4, GRIP1, GRM8, GSDMC, GSE1, GTF2H4, H2BC13, HACL2, HAS1, HAX1, HCN3, HDHD5, HEATR4, HECTD1, HELB, HELZ2, HERC1, HIF3A, HIPK2, HLA-G, HNRNPD,
HOXB6, HR, HRH3, HRNR, HSF1, HSF4, HYAL1, HYDIN, HYI, HYOU1, IARS2, ICE2, IFITM1, IGF1R, IGSF3, IGSF9B, IL18RAP, INCENP, INTS11, IPO7, IPO9, IQCH, IQGAP1, IRAK1BP1, IRF2,
ITGA4, ITGB2, ITPRID2, JADE2, JAK2, JAKMIP3, JPH2, KAT6A, KCNN2, KCNT2, KDM4E, KIF18B, KIF4B, KIR3DL1, KIR3DL2, KLF6, KLHL17, KLHL30, KNDC1, KRABD3, KRAS, KREMEN1, KRTAP1-4, KRTAP23-1, LAMA1,
LAX1, LCT, LHX1, LMTK2, LPIN3, LPP, LRAT, LRBA, LRP1B, LRRC3, LRRC34, LRRC39, LRRC8A, LRRC8C, LRRIQ3, LRRK1, LRRK2, LTB4R2, LTN1, LUZP1, LZTS1, MAD1L1, MAGEE2, MAP3K1, MAP3K19,
MAPDA, MAPK11, MAPK8IP2, MARCHF3, MASP1, MAT1A, MBD4, MDN1, ME3, MEIS2, MFGE8, MICAL2, MIEF1, MLLT10, MNDA, MPHOSPH9, MRC2, MROH2B, MRPS23, MSH2, MST1, MUC12, MUC16, MUC17, MUC2,
MUC4, MUC6, MYCBP2, MYEF2, MYH8, MYLK2, MYO5A, MYT1L, NAALADL2, NACC1, NAP1L1, NAT10, NAV1, NCAM1, NCR2, NDOR1, NEO1, NGFR, NHSL1, NIBAN2, NLRC5, NMD3, NME4, NOL4, NUP62,
NUP85, NUTM2E, NYNRIN, OPRK1, OR11G2, OR2A7, OR2AJ1, OR2C1, OR2M2, OR2M4, OR4C46, OR51B5, OR52J3, OR56A4, OR56B4, OR5M8, OR8B8, OR8H3, ORC5, OSBP2, OSBPL10, OTUB1, PABPC1, PALD1, PAPPA2,
PARD3, PARM1, PAWR, PBX3, PC, PCDH10, PCDH17, PCDH9, PCDHA5, PCDHB7, PCDHGA3, PCDHGA5, PCDHGA6, PCDHGA8, PCDHGA9, PCDHGB2, PCDHGB7, PCDHGC5, PCNT, PDCD2L, PDCL2, PDE4C, PDE4DIP, PDS5A, PDZD11,
PDZK1, PECR, PEX11G, PFKL, PFKP, PHACTR1, PHKG2, PIEZO1, PIK3CA, PITPNM3, PJVK, PKD1L2, PKHD1L1, PKMYT1, PLCE1, PLCXD2, PLXNA1, POLD1, POLH, POLR1A, POM121, POM121L2, POR, PPP2R5E, PPP3CA,
PPP4R4, PRELID2, PREX2, PRKAG3, PRKCD, PROX1, PRPF3, PRR12, PRR5-ARHGAP8, PRRC2B, PRSS16, PRSS36, PRSS38, PRSS53, PRSS8, PRTN3, PSKH1, PSTPIP1, PTGFR, PTGS1, PTH2R, PTK7, PTPN21, PTPRZ1, PTTG2,
PXDNL, QRICH2, RABEP1, RASGEF1C, RASL11A, RASSF4, RASSF9, RCOR1, REEP6, REM1, REXO4, RFX1, RFX4, RHPN1, RIBC2, RICTOR, RIMKLB, RNASE3, RNF213, RNF43, RNF5, RNPEP, ROBO3, RPH3A, RPL36AL,
RPTOR, RTF1, RTTN, RXRG, RYR1, RYR2, RYR3, SAMD9, SARDH, SARM1, SBF2, SCARB1, SCG2, SCN3A, SCN8A, SCNN1D, SCUBE3, SDK1, SEC16A, SEC63, SEMA7A, SEPTIN1, SERPINA9, SETMAR, SETX,
SF3B3, SF3B6, SFXN4, SGK2, SH2D6, SH3PXD2A, SHB, SHC4, SIGLEC7, SIM1, SIPA1L1, SIPA1L2, SKAP2, SLAMF8, SLC12A9, SLC13A1, SLC15A1, SLC20A1, SLC22A4, SLC25A23, SLC25A4, SLC25A48, SLC26A6, SLC28A1, SLC30A6,
SLC3A2, SLC44A1, SLC68A1, SLC7A2, SLIT3, SLITRK3, SLITRK5, SMAD4, SMARCE1, SMC5, SMOX, SMU1, SNX14, SOBP, SPAG17, SPG11, SPHKAP, SPIN3, SPIRE1, SPTBN1, SPTBN2, SPTBN5, SQLE, SQOR, SRGAP1,
SRMS, SSTR1, ST3GAL4, STARD3NL, STARD8, STEAP1B, STK36, STRADA, STYXL1, SUN2, SUSD2, SWT1, SYNE1, SYNJ2, SYT16, SYTL2, TARBP1, TBX15, TCHH, TCP10L2, TDRD6, TECRL, TEK, TENT5B, TERT,
TG, THADA, THAP1, TICAM1, TIMD4, TLN1, TMCO6, TMEM132D, TMEM209, TMEM74, TMPRSS7, TNFRSF19, TNFSF18, TNK2, TNKS, TNN, TNS2, TOP3A, TP53BP1, TPCN1, TPH1, TPT1, TRHR, TRIM34, TRIM6-TRIM34,
TRIOBP, TRPC4, TRPC5, TRPM2, TSHZ3, TSNAX, TTC3, TTF1, TTN, TUBA4A, TUBGCP6, TUT4, TYK2, UACA, UAP1L1, UBA5, UBAP1, UBE4A, UBQLN1, UCHL5, UGT2A1, UGT2B28, UNC13D, URB1, USH2A,
USP12, USP21, USP25, USP34, USP40, USP7, USP9X, UTRN, VGLL3, VIPR2, VPS11, VPS37D, VSIG10, VWA5B2, WDFY4, WNT16, WNT5A, WWC1, XKR9, ZBP1, ZBTB43, ZCCHC10, ZCCHC12, ZFAND2A, ZFTRAF1,
ZFYVE19, ZFYVE28, ZGPAT, ZKSCAN8, ZNF160, ZNF185, ZNF250, ZNF318, ZNF33A, ZNF347, ZNF391, ZNF462, ZNF496, ZNF518A, ZNF525, ZNF541, ZNF547, ZNF569, ZNF573, ZNF655, ZNF675, ZNF676, ZNF682, ZNF71, ZNF729,
ZNF736, ZNF786, ZNF793, ZNF808, ZNF850, ZNF875, ZSCAN20, ZXDA

Set: MCAS
cell line derived from ovary (Cancer Cell Line Encyclopedia)
